Cell type: lung perichondrial fibroblast, main bronchus
Species: Homo sapiens
Database: Human Reference Atlas ASCT+B tables
Located in: main bronchus connective tissue
Organ: main bronchus

Gene markers (3):
- COL11A1 (collagen type XI alpha 1 chain)
- FBLN1 (fibulin 1)
- SCARA5 (scavenger receptor class A member 5)

Protein markers (2):
- COL2A1 (collagen type II alpha 1 chain)
- SOX9 (SRY-box transcription factor 9)
